Stomach Female 60-69
Homo sapiens, Enrichr library GTEx Tissues V8 2023

Set type: genes expressed above or below average in a tissue or tissue sample
Resource: https://gtexportal.org/home/

Up-regulated or higher (100):
- XYLT2 (xylosyltransferase 2)
- CAPN8 (calpain 8)
- SLC9A1 (solute carrier family 9 member A1)
- FOXA2 (forkhead box A2)
- FOXQ1 (forkhead box Q1)
- B4GALNT3 (beta-1,4-N-acetyl-galactosaminyltransferase 3)
- AKR7A3 (aldo-keto reductase family 7 member A3)
- ANXA10 (annexin A10)
- GBGT1 (globoside alpha-1,3-N-acetylgalactosaminyltransferase 1 (FORS blood group))
- LIPF (lipase F, gastric type)
- SULT1C2 (sulfotransferase family 1C member 2)
- CTSE (cathepsin E)
- ESRRG (estrogen related receptor gamma)
- GPRC5C (G protein-coupled receptor class C group 5 member C)
- GKN1 (gastrokine 1)
- PALM3 (paralemmin 3)
- GRP (gastrin releasing peptide)
- GHRL (ghrelin and obestatin prepropeptide)
- RFLNA (refilin A)
- PGA5 (pepsinogen A5)
- ADA (adenosine deaminase)
- MCIDAS (multiciliate differentiation and DNA synthesis associated cell cycle protein)
- PGC (progastricsin)
- MUC5AC (mucin 5AC, oligomeric mucus/gel-forming)
- MYH13 (myosin heavy chain 13)
- RFX6 (regulatory factor X6)
- ARSD (arylsulfatase D)
- FMO5 (flavin containing dimethylaniline monoxygenase 5)
- A4GNT (alpha-1,4-N-acetylglucosaminyltransferase)
- ESRRB (estrogen related receptor beta)
- TRIM74 (tripartite motif containing 74)
- ATP4B (ATPase H+/K+ transporting subunit beta)
- CLIC6 (CLIC family member 6)
- ARL14 (ARF like GTPase 14)
- CAPN9 (calpain 9)
- CHGA (chromogranin A)
- VSIG2 (V-set and immunoglobulin domain containing 2)
- TFF2 (trefoil factor 2)
- GKN2 (gastrokine 2)
- MECOM (MDS1 and EVI1 complex locus)
- CYSTM1 (cysteine rich transmembrane module containing 1)
- FER1L6 (fer-1 like family member 6)
- RASSF6 (Ras association domain family member 6)
- CAPN13 (calpain 13)
- MYRF (myelin regulatory factor)
- GCNT4 (glucosaminyl (N-acetyl) transferase 4)
- PGA3 (pepsinogen A3)
- S100P (S100 calcium binding protein P)
- VSIG1 (V-set and immunoglobulin domain containing 1)
- CCKBR (cholecystokinin B receptor)
- TPCN2 (two pore segment channel 2)
- PDILT (protein disulfide isomerase like, testis expressed)
- SLC60A1 (solute carrier family 60 member 1)
- SLC5A5 (solute carrier family 5 member 5)
- C9orf152 (chromosome 9 open reading frame 152)
- PIK3C2G (phosphatidylinositol-4-phosphate 3-kinase catalytic subunit type 2 gamma)
- TRIM50 (tripartite motif containing 50)
- AKR1B10 (aldo-keto reductase family 1 member B10)
- TMED6 (transmembrane p24 trafficking protein 6)
- SSTR1 (somatostatin receptor 1)
- EPN3 (epsin 3)
- GPER1 (G protein-coupled estrogen receptor 1)
- TFF1 (trefoil factor 1)
- LIPH (lipase H)
- CHIA (chitinase acidic)
- CXCL17 (C-X-C motif chemokine ligand 17)
- ADAM28 (ADAM metallopeptidase domain 28)
- FRMD1 (FERM domain containing 1)
- TMEM92 (transmembrane protein 92)
- AGR2 (anterior gradient 2, protein disulphide isomerase family member)
- KCNQ1 (potassium voltage-gated channel subfamily Q member 1)
- SLC4A2 (solute carrier family 4 member 2)
- MUC6 (mucin 6, oligomeric mucus/gel-forming (gene/pseudogene))
- ASAH2 (N-acylsphingosine amidohydrolase 2)
- ALDH1A1 (aldehyde dehydrogenase 1 family member A1)
- CLDN18 (claudin 18)
- CCKAR (cholecystokinin A receptor)
- NBPF12 (NBPF member 12)
- ANKRD22 (ankyrin repeat domain 22)
- GPR155 (G protein-coupled receptor 155)
- CYP2S1 (cytochrome P450 family 2 subfamily S member 1)
- PGA4 (pepsinogen A4)
- VWA2 (von Willebrand factor A domain containing 2)
- SLC9A3 (solute carrier family 9 member A3)
- TOX3 (TOX high mobility group box family member 3)
- BARX1 (BARX homeobox 1)
- FOXA3 (forkhead box A3)
- CA9 (carbonic anhydrase 9)
- KCNE2 (potassium voltage-gated channel subfamily E regulatory subunit 2)
- CA2 (carbonic anhydrase 2)
- SLC7A3 (solute carrier family 7 member 3)
- TRIM73 (tripartite motif containing 73)
- MUC1 (mucin 1, cell surface associated)
- KPNA7 (karyopherin subunit alpha 7)
- PSCA (prostate stem cell antigen)
- PTGDR2 (prostaglandin D2 receptor 2)
- SLC26A9 (solute carrier family 26 member 9)
- SLC9A4 (solute carrier family 9 member A4)
- BAIAP2L1 (BAR/IMD domain containing adaptor protein 2 like 1)
- ATP4A (ATPase H+/K+ transporting subunit alpha)
